Set: Polyneuropathy in diabetes
Species: Homo sapiens
Database: Enrichr library PheWeb 2019
Set type: genes mapped to variants associated with a trait
Resource: http://pheweb.sph.umich.edu/

Genes (30):
- ZNF302 (zinc finger protein 302)
- MAGI1 (membrane associated guanylate kinase, WW and PDZ domain containing 1)
- CRIM1 (cysteine rich transmembrane BMP regulator 1)
- VPS26C (VPS26 endosomal protein sorting factor C)
- AP000295.9
- C10orf120 (chromosome 10 open reading frame 120)
- RP11-204N11.1
- RAPGEF5 (Rap guanine nucleotide exchange factor 5)
- PTPRZ1 (protein tyrosine phosphatase receptor type Z1)
- HRH4 (histamine receptor H4)
- NELL2 (neural EGFL like 2)
- DYRK1A (dual specificity tyrosine phosphorylation regulated kinase 1A)
- LSM5 (LSM5 homolog, U6 small nuclear RNA and mRNA degradation associated)
- HLA-DRB1 (major histocompatibility complex, class II, DR beta 1)
- CDH2 (cadherin 2)
- SCGB2B2 (secretoglobin family 2B member 2)
- UNC5C (unc-5 netrin receptor C)
- HLA-DQB1 (major histocompatibility complex, class II, DQ beta 1)
- SEC23B (SEC23 homolog B, COPII component)
- IL10RB (interleukin 10 receptor subunit beta)
- HLA-DQA1 (major histocompatibility complex, class II, DQ alpha 1)
- TNC (tenascin C)
- MCC (MCC regulator of Wnt signaling pathway)
- TDRD15 (tudor domain containing 15)
- CD180 (CD180 molecule)
- TCF7L1 (transcription factor 7 like 1)
- POLR1F (RNA polymerase I subunit F)
- HLA-DQA2 (major histocompatibility complex, class II, DQ alpha 2)
- CIAO3 (cytosolic iron-sulfur assembly component 3)
- DOCK9 (dedicator of cytokinesis 9)
